# insulin secreting cell of pars intercerebralis

Organism: Drosophila melanogaster
Source: Alliance of Genome Resources curated wild-type expression

Insulin-producing neuron with a cell body in the pars intercerebralis. These cells coexpress the genes Insulin-like peptide (Ilp) 2, Ilp3 and Ilp5 (Reinhard et al., 2024). There are approximately 7-9 of these cells per hemisphere and they fasciculate with the nervus corporis cardiaci (McKim et al., 2024).

Genes expressed here (12):
- Acat2 (Acetyl-CoA acetyltransferase 2): (embryonic stage 12, RNA in situ); (embryonic stage 11, RNA in situ)
- CG13204 (uncharacterized protein): (embryonic stage 11, RNA in situ); (embryonic stage 12, RNA in situ)
- CG9184 (uncharacterized protein): (embryonic stage 11, RNA in situ); (embryonic stage 12, RNA in situ)
- Dsk (Drosulfakinin): (adult stage, in situ reporter) PMID:31628317; (adult stage, immunohistochemistry) PMID:31628317
- HisCl1 (Histamine-gated chloride channel subunit 1): (adult stage, RNA in situ) PMID:11753412
- Ilp1 (Insulin-like peptide 1): (pupal stage P5(ii), immunohistochemistry) PMID:27197757; (prepupal stage P3, immunohistochemistry) PMID:27197757; 20 more
- Ilp2 (Insulin-like peptide 2): (pupal stage P6, immunohistochemistry) PMID:27197757; (prepupal stage P2, immunohistochemistry) PMID:27197757; 47 more
- Ilp3 (Insulin-like peptide 3): (prepupal stage P1, immunohistochemistry) PMID:27197757; (prepupal stage P4(i), immunohistochemistry) PMID:27197757; 10 more
- Ilp5 (Insulin-like peptide 5): (prepupal stage P2, immunohistochemistry) PMID:27197757; (prepupal stage P4, immunohistochemistry) PMID:27197757; 10 more
- pav (pavarotti): (embryonic stage 11, RNA in situ); (embryonic stage 12, RNA in situ)
- sNPF-R (short neuropeptide F receptor): (larval stage, immunohistochemistry) PMID:18344986
- Sur (Sulfonylurea receptor): (adult stage, RNA in situ) PMID:20195385

Further genes annotated to more specific terms (63):
5-HT1A, amon, Arf6, AstC-R2, ATP7, bero, CCHa2-R, CenB1A, Dh44, dome, E2f1, Eip75B, ey, Fas2, FMRFa, fru, GABA-B-R2, Gad1, Gr28b, l(2)02321, Lgr3, Lk6, lncRNA:CR43857, lola, Mob2,
Mpc1, mrt, Ms, Nak, nmo, Rab1, Rab10, Rab11, Rab14, Rab18, Rab19, Rab2, Rab23, Rab26, Rab3, Rab30, Rab32, Rab35, Rab39, Rab4, Rab5, Rab6, Rab7, Rab8, Rab9,
RabX1, RabX4, RabX6, Rdl, SIFa, spri, sug, tank, Tbh, TkR86C, VGAT, VGlut, Vsx1

Identifier: FBbt:00004011
Synonyms: insulin producing cell of brain; m-NSC DILP
Parent terms: is a peptidergic neuron; is a neurosecretory cell of pars intercerebralis; is a efferent neuron
Child terms with annotated genes: larval insulin secreting cell of pars intercerebralis (30); adult insulin secreting cell of pars intercerebralis (47)
